Organism: Mus musculus
Source: miEAA, GO Annotations indirect mature

microRNAs (2):
mmu-miR-30e-5p, mmu-miR-335-3p

microRNA set: beta-endorphin binding (GO:0031626)
